COMPARTMENTS Text-mining Protein Localization Evidence Scores
Organism: Homo sapiens
Source: Harmonizome
gene-cellular compartment co-occurrence scores from text-mining biomedical abstracts

acroblast: COG5, COG7
  A cone-shaped structure in the head of a spermatozoon, which is formed by the coalescence of Golgi fragments following the completion of meiosis. The acroblast is situated adjacent to the acrosomal vesicle. (Gene Ontology, GO_0036063)
karyomere: POLD4, HMGA1, CDT1, PCNA
  A membrane-bound intermediate cleavage-stage structure of individual or groups of chromosomes that coalesces and fuses with other karyomeres to form a nucleus during interphase. Karyomere formation occurs in blastomeres undergoing rapid cell division. (Gene Ontology, GO_0061468)
igy immunoglobulin complex: RAET1E, FBF1, IGHV3-30, HIF1A
  A protein complex composed of two identical immunoglobulin heavy chains of the IgY isotype and two identical immunoglobulin light chains, held together by disulfide bonds. An IgY immunoglobulin complex may be embedded in the plasma membrane or present in the extracellular space, in mucosal areas or other tissues, or circulating in the blood or lymph. (Gene Ontology, GO_0071760)
old mitotic spindle pole body: CCP110, INCENP, AURKB
  The spindle pole body that exists in a cell prior to spindle pole body duplication. An old spindle pole body segregates to the daughter cell upon mitosis, and lacks active proteins involved in signaling exit from mitosis. (Gene Ontology, GO_0071957)
secretory iga immunoglobulin complex: CD79A
  A polymeric IgA immunoglobulin complex that is complexed with one chain of secretory component (SC). Polymeric IgA is present in mucosal areas, having been transported via a transcytosis mechanism in mucosal epithelial cells relying on the polymeric Ig receptor, a portion of which then remains bound to the polymeric IgA as secretory component. (Gene Ontology, GO_0071751)
interphase microtubule organizing center: TUBGCP4, CETN2, CLIP1, PRC1
  A microtubule organizing center found in interphase cells, which organize a longitudinal array of three to five MT bundles from the nuclear envelope during interphase. Each MT bundle is composed of two to seven MTs arranged in an antiparallel configuration, with the dynamic MT plus ends extending toward the cell tips and stable minus ends near the nucleus. (Gene Ontology, GO_0031021)
plant cell papilla: GLE1, TCHH, NUP214, SPARC, TSC2, CDH1
  A cell projection that is a short, rounded projection from a plant epidermal cell. (Gene Ontology, GO_0090395)
cell hair: MAPKAPK5, KRT20, KRT8, NOTCH1, ENO2, SYP
  A long, thin cell projection that contains F-actin and tubulin, with microtubules centrally located and F-actin peripherally located. (Gene Ontology, GO_0070451)
coma complex: NUF2, LRPAP1, INCENP, AURKB
  A multiprotein complex in yeast consisting of Ctf19p, Okp1p, Mcm21p, and Ame1p. This complex bridges the subunits that are in contact with centromeric DNA and the subunits bound to microtubules during kinetochore assembly. (Gene Ontology, GO_0000817)
ectexine: TECTA, NOTCH1
  The outer part of the exine, which stains positively with basic fuchsin in optical microscopy and has higher electron density in conventionally prepared TEM sections. (Gene Ontology, GO_0043669)
cation-transporting atpase complex: WNK1, PAX4, DNAH8, TSKU, ATP11A
  Protein complex that carries out the reaction: ATP + H2O + cation(out) = ADP + phosphate + cation(in). (Gene Ontology, GO_0090533)
gemin3-gemin4-gemin5 complex: GEMIN6, GEMIN5, STRAP, DDX20
  A protein complex that contains Gemin3 (DDX20), Gemin4, and Gemin5, and can bind to snRNAs; may be an intermediate in SMN complex assembly. (Gene Ontology, GO_0034716)
late recombination nodule: MLH1, RAD51, CUL4A, ATM
  An electron dense structure that is associated with meiotic chromosomes in pachytene during meiosis I. (Gene Ontology, GO_0005715)
foot layer: TECTA, NOTCH1
  The inner layer of the ectexine. (Gene Ontology, GO_0043670)
3-methylcrotonyl-coa carboxylase complex, mitochondrial: MCCC1
  A heterodimeric complex having 3-methylcrotonyl-CoA carboxylase activity. The alpha subunit has a covalently bound biotin essential for the ATP-dependent carboxylation. The beta subunit possess carboxyltransferase activity which presumably is essential for binding to 3-methylcrotonyl-CoA. (Gene Ontology, GO_0002169)
histone pre-mrna 3'end processing complex: SYMPK, COIL, SRSF2, CBS, FBLL1
  A ribonucleoprotein that binds to specific sites in, and is required for cleavage of, the 3'-end of histone pre-mRNAs. The complex contains the U7 snRNP and additional proteins, including the stem-loop binding protein (SLBP) and the exonuclease 3'hExo/Eri-1. (Gene Ontology, GO_0071204)
myosin vii complex: MYO7A, TSPO
  A myosin complex containing a dimer of class VII myosin heavy chains and associated light chains. Myosin VII (240 kDa) is predicted to be a dimeric molecule with 5 IQ motifs and a tail region with a short stretch of coiled coil followed by two myosin-tail homology (MyTH4) domains, two talin-binding (FERM) domains and an SH3-domain. (Gene Ontology, GO_0031477)
proteinoplast: TNFRSF14, CAT
  A leucoplast in which protein is stored. (Gene Ontology, GO_0031986)
bim-bcl-xl complex: BCL2L11
  A heterodimeric protein complex consisting of BIM and BCL-xl, members of the Bcl-2 family of anti- and proapoptotic regulators. (Gene Ontology, GO_0097140)
nua3 histone acetyltransferase complex: ING1, H3-7, H3-3B, H3-3A
  A Gcn5-independent multisubunit complex that catalyzes the acetylation of histone H3. The budding yeast complex includes Sas3p, Taf30p, and Yng1p. (Gene Ontology, GO_0033100)
polytene chromosome puff: LAX1, TFPI, BTK, PRC1, HSPA4
  A swelling at a site along the length of a polytene chromosome, thought to be the site of active transcription. (Gene Ontology, GO_0005703)
natb complex: NAA25, SOX1, PTMS, TPM1
  A conserved complex that catalyzes the transfer of an acetyl group to the N-terminal residue of a protein acceptor molecule that has a Met-Glu, Met-Asp, Met-Asn, or Met-Met N-terminus. In Saccharomyces the complex includes Nat3p and Mdm20p. (Gene Ontology, GO_0031416)
microsporocyte nucleus: H1-7
  The nucleus of the microsporocyte. The microsporocyte is a diploid cell in which meiosis will occur, resulting in four microspores. A microspore is a spore that, in vascular plants, gives rise to a male gametophyte. (Gene Ontology, GO_0048556)
noc complex: CEBPZ, GOLPH3, DNAH8
  Any of several heterodimers containing one or two Noc proteins, associated with preribosomal complexes; involved in ribosome biogenesis. (Gene Ontology, GO_0030689)
polar nucleus: H1-7, MRS2, CDC16, ISG15, AFP, REN
  Either of two nuclei located centrally in a flowering plant embryo sac that eventually fuse to form the endosperm nucleus. (Gene Ontology, GO_0043078)
moz/morf histone acetyltransferase complex: BRPF1, MEAF6, ING5, KAT6A, BRD1, NCOA2
  A histone acetyltransferase complex that has histone H3 acetyltransferase and coactivator activities. Subunits of the human complex include MYST3/MOZ, MYST4/MORF, ING5, EAF6 and one of BRPF1, BRD1/BRPF2 and BRPF3. (Gene Ontology, GO_0070776)
nucleosomal methylation activator complex: CARM1, HNMT, NUMA1, DNASE1, SMARCA4, ESR1
  A protein complex that contains eight subunits in common with the SWI/SNF complex, plus the ATPase BRG1 (SMARCA4) and the histone methyltransferase CARM1; the complex is involved in regulating nuclear receptor-dependent transcription. (Gene Ontology, GO_0070311)
anammoxosome: CLEC3A, CLEC2B, CLEC10A, DNAH8
  An intracytoplasmic membrane-bounded compartment in anaerobic ammonium oxidation (anammox) bacteria, is the site of anammox catabolism. (Gene Ontology, GO_0044222)
stereocilium membrane: ATP2B2, CDH23, MYO7A
  The portion of the plasma membrane surrounding a stereocilium. (Gene Ontology, GO_0060171)
egfr-shc-grb2-sos complex: GRB2
  A protein complex that contains the epidermal growth factor receptor (EGFR), Grb2, the adaptor protein SHC and the guanine nucleotide exchange factor Sos (or an ortholog thereof, such as mSos1), and is involved in linking EGFR activation to the p21-Ras pathway. (Gene Ontology, GO_0070621)
